# GO0071157 negative regulation of cell cycle arrest

Organism: Homo sapiens
Source: miEAA, miRWalk GO mature

microRNAs (32):
hsa-miR-18b-5p, hsa-miR-484, hsa-miR-19b-3p, hsa-miR-92a-3p, hsa-miR-32-5p, hsa-miR-16-5p, hsa-miR-605-5p, hsa-miR-21-5p, hsa-miR-504-5p, hsa-miR-25-3p, hsa-miR-124-3p, hsa-miR-3929, hsa-miR-143-3p, hsa-miR-320a-3p, hsa-miR-373-3p, hsa-miR-451a, hsa-miR-34a-5p, hsa-miR-1-3p, hsa-miR-145-5p, hsa-miR-744-5p, hsa-miR-335-5p, hsa-miR-26b-5p, hsa-let-7b-5p, hsa-miR-130b-3p, hsa-miR-193b-3p,
hsa-miR-101-3p, hsa-miR-191-5p, hsa-miR-9-5p, hsa-miR-186-5p, hsa-miR-769-5p, hsa-miR-192-5p, hsa-miR-215-5p
